Organism: Mus musculus (genes given as human orthologs)
Source: Harmonizome dataset Allen Brain Atlas Adult Mouse Brain Tissue Gene Expression Profiles
Set type: tissue
Association: gene-tissue associations by differential expression of gene across tissues
Measurement: gene expression by in situ hybridization

High expression (1289):
C2orf80, C2CD3, BMPR1B, JPT2, MERTK, TIPARP, MTPN, DMTN, CLOCK, RUVBL2, SCEL, SLC39A8, FPGT, DBN1, PTGS2, PPAT, IRS2, MAP6, EGR2, ARFRP1, CLN6, ZDHHC16, DUSP6, GADD45B, SAFB,
ZNF281, IL17A, LYSET, DHH, ARFGEF3, ADRB1, DACH2, TTLL11, LIPG, NOP2, PACSIN1, MRAS, CLDN23, R3HDM2, NAXE, NR4A1, TRA2A, SMG7, PTPN5, COA8, PDXP, CCNT1, ATP12A, ZNF771, SNX14,
OSER1, NLRP2, RDM1, TG, CDH19, SFXN3, RTF1, CHRM1, GAPDH, CYB5R2, CALB1, CNPPD1, CPEB2, PROCR, MTERF2, POLDIP2, CILK1, RAB3GAP1, ARHGAP1, MLIP, ETF1, SIL1, SYN1, TSGA10IP, LTK,
VGLL3, CAPZB, BCOR, SELENOW, KLHL31, SUGT1, STK40, ANK3, BIRC7, PCDHB4, KRT79, NIPA2, DNAJB5, EXD2, FRMD6, SGSM1, RAD54L2, ANTXR2, PIGH, KCNE3, RAB17, FAM78A, ARL13B, C2CD4A, SERBP1,
PAM, XAB2, ZSWIM4, ARHGAP32, ASF1A, PAPOLG, RGS4, TGFBR1, RFLNB, ZNF558, CDKL5, PLEKHA4, RGMB, BBLN, TGM4, OSBPL10, APBA2, SNCB, ADGRL1, FZD9, VIP, ANKRD12, CCDC159, SPRED1, GTF2A1L,
DNAH10, CDKN1A, TMEM263, SENP1, SYT1, SKA1, PAK6, ERO1A, TRDMT1, FAM228A, CLEC4M, BAZ1A, HSPA2, HOXC12, UPF3A, LMTK2, HSD17B1, PER1, CDC27, UPK2, ARL4D, NEIL3, B9D2, DCTN6, COX20,
ABHD14A, TPD52L2, OPN1SW, ERCC6L2, ZNF22, UBTD2, ZNF416, JSRP1, CBR3, EIF2AK2, GNAQ, NMD3, URB1, GLMN, EIF1AD, DEPDC1, DOHH, RASGEF1B, GOLGA7B, TIMMDC1, TPR, FMR1, LGALSL, CSTF1, EMILIN1,
HMGCR, SUSD4, ZDHHC8, GIT1, ABL1, FGF5, SEC11A, DMXL2, KIF2C, SULT2B1, ARNT, S1PR4, TRIB1, PRR3, OBP2B, KCNH3, TNFRSF18, SERTAD1, MAP3K12, LTB, AKAP11, FBXL14, RAB3D, EXOSC10, EGLN1,
PPP1R37, CKMT2, HACD2, STEEP1, ANKRD34A, CLEC18B, RANBP3, MRPL53, MAGI3, TMEM167B, CUX2, PPP1R12A, FBXL2, FBXO41, KLHL41, BEST1, LARGE1, PTPN20, FGF9, EGR1, FZD1, AGXT, PCSK7, DHX40, EID2,
TMEM217, ARNT2, SLC27A5, WDR83, ZBTB45, HHIPL1, OLFM1, DCLRE1A, HTATIP2, RNF144A, IGFBP6, ARL6IP5, SCHIP1, MED14, VPS13A, GPA33, SEPTIN1, TMEM132D, LGALS4, GGA1, NSD1, EGR3, HABP2, DCC, DTL,
PAF1, PLXNA2, INTS13, RASSF3, SLX4, NMI, SLC26A9, TNRC18, LINGO1, SRCAP, EIF4E, TRAPPC6A, SMTNL1, MSRB1, NOC4L, SPRYD7, SPPL3, CCDC12, MTIF3, NCKAP1L, ZKSCAN3, FBXW11, PGBDF, TRIM54, WDR82,
TPI1, HYKK, CAMK2A, DMRT2, DACT2, MAT2B, PTPN23, C5orf34, ZNF76, IBSP, EXOC1, NADK, PRKACB, SUMO2, POLR3G, NAIF1, SULT1B1, PAH, NMT1, RBSN, METTL25B, ICA1, PIK3CG, LOC102723903, ZNF597,
IWS1, TCF20, COG3, RAB2A, P3H4, CACNG2, DDX6, UBL4A, RSL24D1, PITX1, CCDC59, CACNG3, TTC21B, CYB561A3, RAPGEF1, COQ10B, SGSM2, CFAP251, BCL2L14, MCM3AP, SBNO1, PPM1H, TRPA1, SYT8, FOXO3,
POFUT4, TNFRSF13B, MRPS34, SLC12A5, APP, SOX18, TLX3, CTC1, PURB, GADD45G, ABHD6, NUP160, MIB1, SMPDL3B, NDUFAF3, GMPPA, FOSB, TMEM52B, LDHA, RNF214, PCSK5, OPCML, TCF4, SAG, ZC3H18,
CDADC1, HSPA4, MYLK3, TTC13, FGA, AKAP7, OR10S1, MAPK4, KLRG2, RPE65, MAN1A2, SYT16, GLCCI1, FH, RGS9BP, ST3GAL5, LOC100129924, POLR2G, IL1A, POU3F2, RHBDL3, SMPD1, RANBP9, IFT70B, IL17RA,
NME6, DEFB116, PSMC3IP, CGGBP1, OVOS2P, SLC4A10, JDP2, NDUFA8, SEMA6B, EDC4, ZGPAT, WNT10A, RPF2, TET3, PPP3R1, POFUT3, AOAH, CHRM3, RAB11FIP4, ATG9A, EDN2, DUOX1, MED22, PIM3, IFFO2,
MRGPRX1, RRP9, LCA5L, BCLAF1, UNC45A, KCNK6, OR1B1, SRARP, EPOP, DIAPH3, ANKRD42, NECTIN1, ELFN2, BRWD3, WDR62, ZNF471, NUDT17, NCBP1, RHOC, FHOD3, HYAL4, IL10RB, SPATA2, RALBP1, ZFYVE1,
DDX18, IFNA4, NHEJ1, MTFR1L, TTYH1, ELAPOR2, ATF7IP2, IGFN1, ARV1, MTMR3, CA4, UBA3, PTPN2, SYPL2, NARS2, EIF4EBP1, ALDH6A1, NOL4, AGAP2, RASGEF1A, SNAP29, MRPS17, VCPIP1, TKFC, NCOA5,
DUSP14, ATG4B, STK25, KIAA0513, ELP6, HCFC2, INTS15, DPY19L3, U2AF2, HAUS3, STXBP5L, TAF2, SH2B2, MCM9, RAPH1, PER3, SF3B3, CTSF, NUDT9, RLF, RNF169, GATD1, C3orf70, LINGO2, ADAP1,
FST, CDCA8, PKNOX2, POLR2J, JAGN1, KRT35, TUBG2, MN1, ITPRID1, KRT12, SDCCAG8, MMGT1, TTC9, ZSWIM3, FAAP24, DHPS, CHAC2, POMGNT1, MTG2, MPHOSPH6, C11orf68, USP51, CHUK, TSGA10, IGFBP1,
GPR33, OAF, CD200R1L, CER1, LIN7B, ADGRL3, ASIC2, SPP2, SRSF11, ESM1, PTPRN2, KCNB1, PLPP2, ITK, CDC42SE2, SPAG5, VGLL4, SHANK3, ARID5B, MYL2, IQCF5, VMP1, HTR3A, BTBD10, PREX1,
FZD3, AMDHD1, LYRM2, BROX, LRRC41, PPFIA3, TADA1, HUWE1, DTWD1, GGNBP2, FGFBP3, VPS37D, ABCE1, NALF1, ETV2, PIGN, DNAJC6, MS4A7, CD300LD, STARD8, CLMB, AMOTL2, POP1, STAP1, CAMP,
BPIFB2, PGAP6, APBB3, LRRC2, WDR54, TDP1, COQ9, ANGPTL1, THPO, RPL19, C6orf120, SPIRE1, DNASE1L1, STXBP6, NECTIN3, PDZRN3, C1QTNF7, TYSND1, RLN3, PCDHA6, GRIA4, TADA3, TMC2, GBP4, TTYH3,
TMEM139, PGBD5, NHERF4, PDSS1, KDM7A, PCDHA12, PIK3C3, SLC2A3, CD40, SAFB2, SEC14L1, NCKAP1, SYCP1, HNRNPAB, AP4E1, CENPF, KIF3B, ENC1, PAPOLB, CNKSR2, SMIM7, RPAP3, ZNF148, UBE2L6, CD40LG,
CCBE1, MGAT2, PIK3R6, MLPH, ZFAND3, NAA15, MAPT, PPP2CA, GTPBP2, DNAL1, CAMK1G, SLC30A1, WNK2, DCLRE1B, ACSM3, NSMCE2, TMEM82, SH3BP2, C11orf65, CYP46A1, UNC119B, EDEM2, DEUP1, CSNK1G1, FAM13C,
TRUB2, PPP3CC, CDK9, RARS2, KLHL30, UBE2I, TUSC1, CLIC1, HLTF, DTX4, FOS, COX19, AP3M2, MPZ, CLP1, CHRNA1, CNTF, CAPRIN2, CSRNP3, MMP20, REG1B, NET1, NRG3, TOR1B, MYRIP,
HSPA5, NLN, H2BC17, YKT6, WNT9A, STX5, TAPT1, H3C15, STAG3, DYM, DCLK1, SKAP2, ULBP1, STXBP5, CRY2, RPS2, RPL13A, ICAM2, SMIM24, CDK10, ZFP37, LRRK1, TACR2, SPATS2L, IFITM5,
ZC4H2, SACK1C, FAM131A, AKR1C4, ZNF91, CLTA, STRIP1, HPCA, ZNF282, CRYBB1, NPTX2, FADD, MTA1, ATP1B1, FBXO11, KBTBD4, AKIRIN1, WHR1, PIERCE1, GLT8D2, TPGS1, APBB1, SH3GLB2, GNL3, MCL1,
ZIC4, KIAA0825, SH3RF3, CORT, MRPL36, BRSK1, KDM3A, USP43, RB1, APBA3, NR4A3, NME7, KLHDC1, SETD2, PGS1, TICAM2, DDX19A, RHOU, TUT7, CTU1, TRIM47, FKBP1A, TMEM216, POPDC2, EXOSC7,
TNNC1, TNKS2, PHF1, STX12, CLEC4F, SCAMP2, EPS8L2, IREB2, DHRS7B, ZSCAN5B, ASGR2, PLEKHG5, CLBA1, HOXB4, ZBTB16, BRINP1, RILPL2, C6orf47, OR6B1, RTN4RL2, SLC30A10, CERS1, GPR18, HOXA7, DDX46,
RASA3, PCDHB12, MEF2D, MLLT11, PCSK1, OTUD6B, PCDHGC5, REPS2, KBTBD12, NECAP2, ISM1, ERF, ARL16, SYNJ1, SNTB1, JADE3, RBM48, TOE1, LTV1, PRAG1, BDNF, RGS13, BARX1, SVBP, SHLD2,
IRX6, RSBN1, NDRG4, CD34, TREML2, IGFBP4, RPL6, ACOT9, BMX, EFNA5, NEUROG1, RACK1, RTL6, RRM2B, TESPA1, MYD88, CFAP90, LEP, FAM171A1, GNB5, ABHD2, PPP1R14D, PCCB, SRD5A2, GIMAP6,
MBOAT2, PRKCB, SPSB2, PAK5, ADAMTSL1, CDK12, MAN2A1, CCDC71L, RBM46, SEPTIN6, OR52B2, BTBD9, KIF21B, RBP2, SDC3, CHCHD5, MRPS18C, FXYD7, KLF15, CCN1, HOGA1, FCHO2, SACK1A, KIF24, F2RL1,
SPATA25, KPNA3, OR10W1, DLG1, PARD6A, PRR16, POLR2H, ARFGAP2, AP2S1, CD7, LIPN, TWIST1, RAB11FIP2, NUP35, FAM171B, ACAP1, B3GNT4, CAMK2B, SOX15, AFDN, TSN, CUEDC1, SLC17A5, POR, CYLD,
RBCK1, IL18, ELK4, CYB5D1, CXCL17, RAD51, SEC13, TUB, CDC42SE1, CWC25, MAB21L4, PAK4, HSPA9, PALMD, ADAMTS16, C15orf40, NUDT5, GSTO2, TMPRSS11E, EXOC5, HELZ, E2F5, FAM76A, NTM, NCOA1,
JUNB, ACTN1, INSM2, DIO2, KRT77, RP9, ANXA11, CD3G, RUNDC1, ZBTB18, ZFC3H1, CAMTA2, ZNF839, PTN, PDP1, SMPD4, SKIC8, ZNF334, PITPNM2, KLK5, CUL1, SLC16A2, H2BC7, CCDC38, ROBO3,
TSLIG2, PIN4, LSM6, FGD1, TRIM60, CDX1, USP44, PABPC1, B4GALT6, CHRM4, MED13L, TRPV1, ZNF426, ENGASE, CNEP1R1, LRG1, CDKN2AIP, FHIP1B, ALX1, TBX4, CD6, TRMT44, ELAPOR1, SUGP2, CNKSR1,
DUSP18, NCAPG, DSCC1, RAP2A, TAF4B, ACP3, SLC4A11, GNAZ, GMEB2, SPEF2, SLC23A1, MAP9, UQCRQ, CCL21, MEIOC, ADAMTS13, SRRM4, EPPIN-WFDC6, CDK2AP2, CBLB, CCNT2, KHSRP, DVL2, TXNL4A, IER3IP1,
LMNB1, CCN3, PCDHB15, RHOBTB1, SHISA4, C12orf57, TP53I11, PIK3R1, SIK2, MAN1C1, BCL9, PWWP2A, ECHDC1, ATG13, SLC36A2, SCN2B, SART3, SP6, CSNK1D, CYP2R1, SPPL2C, WASHC5, GAPVD1, TFPT, ZMIZ1,
TIMM8B, RAB6A, TRAPPC3, SLC9A5, GP9, IL1RAPL1, PRICKLE1, PSMB8, HIVEP3, VSIG4, SYNGAP1, DUSP3, CDCA3, PHIP, ABHD17A, PPM1L, SEC61A1, CFL1, SLC39A4, CALHM2, MRPL55, CLIP1, IGFBPL1, RFX2, TBXA2R,
CTDSPL2, DCTN5, OPA1, GATAD2A, SEC31A, LRRC73, GCK, USP2, RRH, HILPDA, FOXS1, TBC1D10A, MNMIP1, GPR160, SERP2, ACTA1, PHYHIP, ARPP21, HNRNPR, TXLNB, DESI2, ADAM11, TFRC, AKT1S1, BRF1,
ATOH8, ZNF43, ITM2C, UQCC4, GUCY1A1, GPR87, GPR174, MET, PLEKHO2, STAMBP, ZFAND1, RTN4RL1, MPL, INHBA, DTD2, ZC3H3, FRS2, PARP16, NHLRC2, CELF5, RPL21, SOX30, SLC16A11, ADAM32, VIL1,
LANCL2, ESYT3, TBC1D30, SORL1, NLRP4, LIN7A, FUCA1, SCUBE2, AGPAT4, TMEM86B, WDR25, ADNP2, SLC46A1, SLC16A13, LANCL1, RTBDN, ZFP36L2, CASP16P, TCAF1, ID2, SINHCAF, DAZAP2, CDCA5, PGK2, KCNB2,
GCAT, UQCC2, GOPC, FXYD4, ROMO1, PILRB, STAT4, MAPK11, ETV5, IPO11, NAT14, SPRY2, EQTN, ITPA, DNAJC28, PSMB3, FUT9, INSM1, IRF2, MRI1, FYB1, SPAG8, FSTL4, RAB32, CYP3A7,
USP28, ZER1, HERC6, IL13, SIRAL2, PIGA, ATPAF2, LRCH4, SLC30A3, MRRF, SOX17, SLC39A10, DYRK2, NFIX, GAL3ST1, ADNP, RAB23, CDKL3, GDF6, PPIA, SLAMF6, CASP9, ARHGAP6, POU4F2, CD14,
LAS1L, INPP5D, ST14, CDIPT, LDB2, CETN1, DLX4, H1-6, NUDT16L1, PCNX1, CCKAR, IFRD1, PLXND1, EPHA4, FANCD2OS, LIN54, IRF2BP1, FANCB, ELOVL2, PER2, ALKBH2, TMEM45B, POLI, ST6GALNAC2, CCDC9,
TMED9, MRPL40, IFT20, NWD2, KCTD16, ZFAND4, CTXN1, HYCC2, ASAP1, MAGI2, TYRP1, CRYZ, YIPF3, LARP6, ECT2, SUB1, FBXO34, PRSS58, ASIC4, INPP4A, CTNNAL1, SIPA1L1, BCR, POLR2D, CCPG1,
EPHX4, CNOT3, CSMD1, KCNV1, FAM162B, TSPAN5, FXR1, HOXC9, OR13D1, DSG1, MEF2C, KIF27, LEMD3, TAOK1, FHIP2B, CCL24, CUL9, PANK1, ZNF407, LTB4R, DOCK3, WFS1, CTRB2, BRF2, ALPL,
TNFRSF19, FAM20A, ENSA, VPS26C, TOMM40, DCTPP1, ASPRV1, SLC26A4, ST8SIA5, LRRC8B, RABIF, ARAF, SYCN, CTNND1, PHPT1, VNN1, LCN9, DDX41, GCA, SUSD5, ZYG11A, DIPK2A, MAK16, GPAM, SNRNP200,
COL13A1, SHROOM2, PHF13, ZNF3, NUP107, SLC9A9, PPP1CB, FBN1, PIM1, NT5C3A, NPY1R, RFX4, GSG1L, FSCN1, RBFA, KLF4, TRPM6, HTR2B, ORC6, YPEL2, NMRK2, ASAP2, AP1S3, ZNF175, TANC2,
GRIN2A, TRIM31, ZDHHC7, VOPP1, VILL, CD70, BTBD1, SLFN12L, TMEM164, CAD, OAS2, TBPL1, L3MBTL4, RDH16, ANGEL1, PLEC, SIAH2, FAM124A, MELK, UPP1, KCTD15, AFG2A, GSC2, ARHGDIB, CNOT4,
SDHAF3, STARD3, UPB1, ATAD1, PRDX4, ZNF280D, KLHL28, CSNK1A1, ZNF627, ZFYVE26, MEI4, HOXA6, CCDC125, LOC728763

Low expression (326):
MMACHC, ATP1A2, SPATS1, IFRD2, TNK1, NLRP9, ANKRD22, CR2, TMPO, RNF151, REG4, ODAPH, ALS2, NSF, BZW1, IL36R, GJB1, CHID1, SLC16A9, CNN1, RASGRP3, SMPDL3A, GFRA1, SLC26A11, EIF3A,
SPR, TRAF3IP2, BLTP2, OR4C3, MDC1, MCTP1, SLC26A2, KRT17, TMEM38B, EIF4G2, KLHL5, AURKAIP1, ACHE, GPR37, TCAIM, PCBP3, PLEKHN1, ATG4A, GORASP1, SLC6A13, HGS, CLVS2, PUF60, ARHGEF16, VDAC3,
CCL28, ASB15, DQX1, CAB39L, TMEM63A, CTXN2, SEMA3D, ATP6V0E2, MRPS28, LBX1, CDK18, NOC3L, ARL2, ARL8A, CDRT4, AHRR, RAB29, CLHC1, WDR27, RSBN1L, ZNG1A, ACAA2, EPS15, DHX35, ADAM30,
CTNNA3, BATF2, BNIPL, PLEKHH1, PPP1R13B, ABHD3, NMB, DYNC1I1, KLHL7, DNAAF9, ALKBH8, AAAS, LYZL1, TWSG1, PPCS, MVP, RAP1GAP, EFEMP1, CRYAB, CNKSR3, PPP2R5B, TSPAN33, MVK, GOT2, ENKD1,
GOT1L1, ECSIT, PCF11, PATE2, RFK, AKR1D1, PCMTD1, WFDC8, LGALS8, ZBTB20, CAPZA3, PELI2, TSLP, DTYMK, NUP210L, UMPS, PHF2, TMEM150C, SOX13, FRMD4B, EID3, CRYGS, C19orf81, SLC8A3, CEP295NL,
PKD2L2, MMUT, GJC3, ZMAT2, DOCK9, INPP4B, FA2H, PRPS2, GNL3L, AKT1, CACNA2D2, ADAMTS5, PARD3, C20orf96, ZNF687, PTCRA, PCIF1, MAGEE1, NRAP, RPL17, OLFML1, HEATR5B, QDPR, SH3KBP1, MRNIP,
PLAAT5, RPL4, P2RY6, ISYNA1, TNNI1, CALR3, WDR75, CD164, SLC33A1, KCNE4, FAHD1, KATNA1, DCTN2, APEX2, PTGR2, IL13RA2, LEMD2, CHERP, CCP110, DENND5A, GSTO1, THOC5, NDE1, CCT2, ABCC6,
MRGBP, NICN1, NDUFS3, FOXA2, LRP11, ZNF648, FBXL21P, HDHD2, MGARP, NDUFB7, ZNF473, ARHGEF10, RNF13, RHBDF2, BAZ2A, ZFYVE21, ACP6, LSP1, ZNF383, GTF3C1, RPL18A, BTNL2, DISP2, PHLDA1, FBLIM1,
LEF1, CSDE1, ERCC6L, GUSB, KANK4, CHEK1, AMPD3, GBP2, SYPL1, SLFNL1, SLC35A1, ZKSCAN8, ASCL2, SPON1, FASTK, VPS35L, MS4A13, PRDM11, DEGS1, SMOC1, NPR2, FAH, ADPRH, PAK2, ATP13A4,
CLDN1, TAFA5, TP53BP2, GREM1, NDUFB8, PLK3, ZNF518B, DRC4, IDH2, KCNK7, MCUR1, PDXK, RYR3, ZC2HC1C, KCTD21, APLP1, RSPO1, HABP4, LDHD, PRELID3B, ENKUR, RNF223, SEC24D, CNTN2, CLPX,
C9orf85, TTLL10, FGD6, CHRNB2, GLB1L3, VTN, BORA, BBS2, RIN3, DNAJC1, CDX2, H2AZ1, RTN1, LRP2, CDH18, PGM1, CLCN6, ZNF641, MYOF, CRYBB3, SLC25A18, PDCL, VPS50, CAPRIN1, LRBA,
ALKBH5, UXT, LRSAM1, IFT74, REEP2, RLIG1, DNAJC17, SCAMP3, NCS1, TNFAIP6, NPC2, CANX, GPC3, ITGA10, GALNT1, NPC1, HMGA1, CDC73, CLDN9, ADCY10, G3BP2, ATIC, SOS2, GPC4, ADAM17,
UBE2O, CYP2J2, CISD2, CCDC116, FPGS, EDEM1, COPE, ZNF474, PEA15, FHDC1, CATSPER3, ADAM28, POC1B, P4HA2, HSPA4L, EIF2S3, MARS1, ENPP4, TPST2, FAM120A, PRKAR1A, ADISSP, APPL2, SF3A1, TMEM205,
KIF26B

Set: Anteromedial visual area, layer 2/3
